GO term: phosphopyruvate hydratase complex
Species: Saccharomyces cerevisiae S288C
Database: Gene Ontology annotations
Description: A multimeric enzyme complex, usually a dimer or an octamer, that catalyzes the conversion of 2-phospho-D-glycerate to phosphoenolpyruvate and water.
Identifier: GO:0000015
Synonyms: enolase complex
Parent terms: is a catalytic complex; part of cytosol
Aspect: cellular component
Evidence codes: IBA biological aspect of ancestor; IDA direct assay; IEA electronic annotation

Genes annotated directly (5):
- ENO1 (phosphopyruvate hydratase ENO1): part of, IDA PMID:6282834; IEA; IBA
- ENO2 (phosphopyruvate hydratase ENO2): part of, IDA PMID:6282834; IEA; IBA
- ERR1 (phosphopyruvate hydratase ERR1): part of, IEA; IBA
- ERR2 (phosphopyruvate hydratase ERR2): part of, IEA; IBA
- ERR3 (phosphopyruvate hydratase ERR3): part of, IEA; IBA
